TXLNA
Homo sapiens, miEAA, miRTarBase mature

microRNAs (92):
- hsa-miR-423-3p
- hsa-miR-3151-5p
- hsa-miR-6721-5p
- hsa-miR-1227-3p
- hsa-miR-6751-5p
- hsa-miR-484
- hsa-miR-106b-5p
- hsa-miR-4768-3p
- hsa-miR-6858-5p
- hsa-miR-3679-5p
- hsa-miR-491-5p
- hsa-miR-6715b-5p
- hsa-miR-4488
- hsa-miR-4500
- hsa-miR-5702
- hsa-miR-20b-5p
- hsa-let-7d-5p
- hsa-miR-526b-5p
- hsa-miR-6796-5p
- hsa-miR-608
- hsa-miR-877-3p
- hsa-miR-573
- hsa-miR-6842-5p
- hsa-miR-4491
- hsa-miR-93-5p
- hsa-miR-32-5p
- hsa-miR-15b-5p
- hsa-miR-92b-3p
- hsa-miR-1237-5p
- hsa-miR-522-3p
- hsa-miR-4692
- hsa-miR-4447
- hsa-miR-3616-5p
- hsa-miR-299-3p
- hsa-miR-320b
- hsa-miR-4795-5p
- hsa-let-7b-5p
- hsa-miR-486-3p
- hsa-miR-4762-5p
- hsa-miR-6835-5p
- hsa-miR-92a-2-5p
- hsa-miR-6846-5p
- hsa-miR-363-3p
- hsa-miR-25-3p
- hsa-miR-5589-3p
- hsa-miR-224-3p
- hsa-miR-6803-5p
- hsa-miR-6848-5p
- hsa-miR-98-5p
- hsa-let-7a-5p
- hsa-let-7f-5p
- hsa-miR-6752-5p
- hsa-miR-6756-5p
- hsa-miR-1185-5p
- hsa-miR-193b-3p
- hsa-miR-937-5p
- hsa-miR-4689
- hsa-miR-367-3p
- hsa-miR-124-3p
- hsa-miR-3915
- hsa-miR-4742-5p
- hsa-miR-4458
- hsa-miR-4657
- hsa-miR-17-5p
- hsa-miR-5680
- hsa-miR-1224-5p
- hsa-miR-92a-3p
- hsa-miR-4722-5p
- hsa-miR-539-5p
- hsa-let-7g-5p
- hsa-miR-4697-5p
- hsa-miR-3650
- hsa-miR-519d-3p
- hsa-let-7c-5p
- hsa-miR-4269
- hsa-miR-26b-5p
- hsa-miR-196b-5p
- hsa-miR-3605-5p
- hsa-miR-6742-5p
- hsa-miR-6770-5p
- hsa-let-7e-5p
- hsa-miR-4428
- hsa-miR-6828-5p
- hsa-miR-4514
- hsa-miR-873-5p
- hsa-miR-20a-5p
- hsa-let-7i-5p
- hsa-miR-4472
- hsa-miR-7110-5p
- hsa-miR-595
- hsa-miR-4651
- hsa-miR-6766-5p
